Organism: Homo sapiens
Source: Harmonizome dataset GAD Gene-Disease Associations
Set type: disease
Association: gene-disease associations curated from genetic association studies
Measurement: genetic association by data aggregation from genome-wide association and other genetic association studies

Genes (7):
TNF, F8, CTLA4, PTPN22, IL10, IRF5, FOXP3

Gene set: haemophilia a
disease cluster belonging to disease group hematological (Genetic Association Database)
